Transcription factor: KCNH2 (potassium voltage-gated channel subfamily H member 2)
Organism: Homo sapiens
Source: TFLink, small-scale evidence

Targets (28):
- ADAMTS1 (ADAM metallopeptidase with thrombospondin type 1 motif 1): chromatin immunoprecipitation assay, inferred by curator [ReMap, TRRUST]; PMID 19396168, 29087512, 29126285
- CDH5 (cadherin 5): chromatin immunoprecipitation assay, inferred by curator [ReMap, TRRUST]; PMID 29126285, 29087512, 19359602
- CRISP3 (cysteine rich secretory protein 3): chromatin immunoprecipitation assay, inferred by curator [ReMap, TRRUST]; PMID 29087512, 29126285, 21814574
- CXCL8 (C-X-C motif chemokine ligand 8): chromatin immunoprecipitation assay, inferred by curator [ReMap, TRRUST]; PMID 29126285, 22235125, 29087512, 19359602
- CXCR4 (C-X-C motif chemokine receptor 4): chromatin immunoprecipitation assay, inferred by curator [ReMap, TRRUST]; PMID 19396168, 29087512, 29126285, 23918819
- ENG (endoglin): chromatin immunoprecipitation assay, inferred by curator [ReMap, TRRUST]; PMID 29126285, 22235125, 29087512, 19359602
- EPB41L3 (erythrocyte membrane protein band 4.1 like 3): chromatin immunoprecipitation assay, inferred by curator [ReMap, TRRUST]; PMID 20860828, 29087512, 29126285
- EPB41L4B (erythrocyte membrane protein band 4.1 like 4B): chromatin immunoprecipitation assay, inferred by curator [ReMap, TRRUST]; PMID 20860828, 29087512, 29126285
- ERG (ETS transcription factor ERG): chromatin immunoprecipitation assay, inferred by curator [ReMap, TRRUST]; PMID 29087512, 29126285, 21536859
- FGF2 (fibroblast growth factor 2): chromatin immunoprecipitation assay, inferred by curator [ReMap, TRRUST]; PMID 12137767, 29087512, 29126285
- H4C1;H4C2;H4C3;H4C4;H4C5;H4C6;H4C8;H4C9;H4C11;H4C12;H4C13;H4C14;H4C15;H4-16: chromatin immunoprecipitation assay, inferred by curator [ReMap, TRRUST]; PMID 29087512, 29126285, 23185447
- HMOX1 (heme oxygenase 1): inferred by curator [TRRUST]; PMID 10022513, 29087512
- HPGD (15-hydroxyprostaglandin dehydrogenase): inferred by curator [TRRUST]; PMID 29087512, 21178489
- ICAM1 (intercellular adhesion molecule 1): chromatin immunoprecipitation assay, inferred by curator [ReMap, TRRUST]; PMID 22235125, 29087512, 29126285
- ICAM2 (intercellular adhesion molecule 2): chromatin immunoprecipitation assay, inferred by curator [ReMap, TRRUST]; PMID 29126285, 10574717, 29087512, 19359602
- ILK (integrin linked kinase): chromatin immunoprecipitation assay, inferred by curator [ReMap, TRRUST]; PMID 29087512, 29126285, 23027626
- KCNH2 (potassium voltage-gated channel subfamily H member 2): chromatin immunoprecipitation assay, inferred by curator [ReMap, TRRUST]; PMID 29087512, 29126285, 21536859
- KCNN2 (potassium calcium-activated channel subfamily N member 2): inferred by curator [TRRUST]; PMID 29087512, 23185447
- PIM1 (Pim-1 proto-oncogene, serine/threonine kinase): chromatin immunoprecipitation assay, inferred by curator [ReMap, TRRUST]; PMID 29087512, 29126285, 22140532
- SOX4 (SRY-box transcription factor 4): inferred by curator [TRRUST]; PMID 29087512, 24435928
- SPP1 (secreted phosphoprotein 1): chromatin immunoprecipitation assay, inferred by curator [ReMap, TRRUST]; PMID 29087512, 21669963, 29126285
- TDRD1 (tudor domain containing 1): chromatin immunoprecipitation assay, inferred by curator [ReMap, TRRUST]; PMID 23555854, 23319146, 29087512, 29126285
- TFF3 (trefoil factor 3): inferred by curator [TRRUST]; PMID 29087512, 21170267
- TMPRSS2 (transmembrane serine protease 2): inferred by curator [TRRUST]; PMID 29087512, 24418414
- VIM (vimentin): inferred by curator [TRRUST]; PMID 8895512, 29087512
- VWF (von Willebrand factor): chromatin immunoprecipitation assay, inferred by curator [ReMap, TRRUST]; PMID 29126285, 19359602, 22235125, 9444957, 29087512
- WNT11 (Wnt family member 11): chromatin immunoprecipitation assay, inferred by curator [ReMap, TRRUST]; PMID 29087512, 29126285, 21242973
- ZEB1 (zinc finger E-box binding homeobox 1): chromatin immunoprecipitation assay, inferred by curator [ReMap, TRRUST]; PMID 21747944, 29087512, 29126285
